microRNA set: Ischemic attack transient
Species: Rattus norvegicus
Database: miEAA, MNDR mature

microRNAs (3):
- rno-miR-15b-5p
- rno-miR-24-3p
- rno-miR-29b-3p
